Organism: Rattus norvegicus
Source: Rat Genome Database disease ontology annotations
Evidence codes: ISO sequence orthology

Genes annotated directly (2):
- Acy1: ISO from CTD; ISO from OMIM
- Zfp335 (zinc finger protein 335): ISO from ClinVar

Disease: Aminoacylase 1 Deficiency
Identifier: DOID:9003016
Synonyms: ACY1D; ACY1-RELATED CONDITION; Deficiency of the aminoacylase-1 enzyme; INBORN AMINOACYLASE DEFICIENCY
Parent terms: is a amino acid metabolic disorder
